PAN3 (Homo sapiens): relations recorded in curated interaction databases

PAN3 interacts with ANLN (BioGRID) [PMID 31586073]; ASF1A (IntAct/BioGRID) [PMID 28514442, 33961781, 34079125]; ASF1B (IntAct/BioGRID) [PMID 28514442, 33961781]; BICD1 (BioGRID) [PMID 28718761]; C9orf163 (BioGRID) [PMID 33961781]; CADPS (BioGRID) [PMID 33961781]; CELF1 (BioGRID) [PMID 29395067]; CLEC11A (BioGRID) [PMID 33961781]; CLIC3 (BioGRID) [PMID 33961781]; CNOT9 (BioGRID) [PMID 29395067]; CPEB1 (IntAct/BioGRID) [PMID 35140242]; CPEB4 (BioGRID) [PMID 29395067]; D2HGDH (BioGRID) [PMID 33961781]; DDX6 (BioGRID) [PMID 35271311]; ELAVL1 (BioGRID) [PMID 19322201]; FAM120C (BioGRID) [PMID 29395067]; GARRE1 (BioGRID) [PMID 29395067]; GLDC (BioGRID) [PMID 34244482]; GSPT1 (BioGRID) [PMID 35271311]; HELZ (IntAct/BioGRID) [PMID 27173435, 29395067]; HNRNPH1 (BioGRID) [PMID 26760575]; HNRNPL (BioGRID) [PMID 28611215]; KIF14 (BioGRID) [PMID 31586073]; KIF20A (BioGRID) [PMID 31586073]; LZTS2 (BioGRID) [PMID 29395067].
PAN3 interacts with MARF1 (IntAct/BioGRID) [PMID 27173435]; MEX3B (BioGRID) [PMID 29395067]; MKRN2 (BioGRID) [PMID 29395067]; MOV10 (BioGRID) [PMID 29395067]; NHERF2 (BioGRID) [PMID 33961781]; NINL (BioGRID) [PMID 28718761]; PABPC1 (IntAct/BioGRID/HPRD) [PMID 17595167, 17785442, 18056425, 23340509, 29395067, 31104843]; PABPC3 (BioGRID) [PMID 26344197]; PABPC4 (BioGRID) [PMID 35271311]; PABPC5 (BioGRID) [PMID 33961781]; PAIP2 (BioGRID) [PMID 29395067]; PAN2 (IntAct/DIP/BioGRID/HPRD) [PMID 14583602, 18056425, 19615732, 23398456, 24880343, 33961781]; PRC1 (BioGRID) [PMID 31586073]; PRKN (BioGRID) [PMID 35509820]; PRRC2A (BioGRID) [PMID 29395067]; R3HDM2 (BioGRID) [PMID 29395067]; RBMS1 (BioGRID) [PMID 29395067]; RC3H1 (BioGRID) [PMID 30209976]; RC3H2 (BioGRID) [PMID 30209976]; RICTOR (BioGRID) [PMID 35973513]; SAMD4B (BioGRID) [PMID 29395067]; SFN (IntAct/BioGRID) [PMID 36931259]; SVIL (BioGRID) [PMID 20309963]; SYNE3 (BioGRID) [PMID 34079125]; TNRC6A (IntAct/BioGRID) [PMID 21981923, 29395067].
PAN3 interacts with TNRC6B (IntAct/BioGRID) [PMID 21981923, 29395067]; TNRC6C (IntAct/BioGRID) [PMID 21981923, 21984184, 29395067]; TP53 (BioGRID) [PMID 32807901]; UBAP2L (BioGRID) [PMID 29395067]; XPO1 (BioGRID) [PMID 26673895]; YTHDF2 (BioGRID) [PMID 29395067]; YTHDF3 (BioGRID) [PMID 29395067]; YWHAG (IntAct/BioGRID) [PMID 36931259]; YWHAH (IntAct/BioGRID) [PMID 36931259]; YWHAQ (IntAct/BioGRID) [PMID 36931259]; ZFP36 (BioGRID) [PMID 29395067].
PAN3 is in a complex with PAN2 (IntAct) [PMID 14681455, 23932717, 28559491, 34594027].